Organism: Homo sapiens
Source: Harmonizome dataset HMDB Metabolites of Enzymes
Set type: metabolite
Association: protein-metabolite associations by manual literature curation
Measurement: association by literature curation

Genes (34):
APOA1, APOA4, APOA5, APOB, APOC3, APOE, CD36, CEL, CES1, CETP, CPT1A, CPT1B, CPT2, DGAT1, DGAT2, LIPA, LIPC, LIPE, LIPF, LIPG, LPL, MGLL, MOGAT1, MOGAT2, MOGAT3,
MTTP, P4HB, PLB1, PNLIP, PNLIPRP1, PNLIPRP2, PNPLA3, PNPLA4, SLC27A1

Gene list: TG(20:3(5Z,8Z,11Z)/18:4(6Z,9Z,12Z,15Z)/22:2(13Z,16Z))
Link: http://www.hmdb.ca/metabolites/HMDB51309
